Organism: Mus musculus
Source: Gene Ontology annotations
Aspect: molecular function
Evidence codes: IEA electronic annotation; IMP mutant phenotype; ISO sequence orthology; ISS sequence or structural similarity

Genes annotated directly (1):
- Ipmk (inositol polyphosphate multikinase): enables, IMP (occurs in epiblast cell; occurs in inner cell mass) PMID:15939867; ISS; ISO; IEA

GO term: inositol-1,4,5,6-tetrakisphosphate 3-kinase activity
Catalysis of the reaction: 1D-myo-inositol 1,4,5,6-tetrakisphosphate + ATP = 1D-myo-inositol 1,3,4,5,6-pentakisphosphate + ADP + H+.
Identifier: GO:0000824
Synonyms: inositol 1,4,5,6-tetrakisphosphate 3-kinase activity
Parent terms: is a inositol tetrakisphosphate kinase activity
